Transcription factor: PBX1 (PBX homeobox 1)
Species: Homo sapiens
Database: ChEA3 tissue library, upper GI
Content: genes co-expressed with the factor in samples of this tissue

Co-expressed genes (300):
FBN1, PEG3, DLC1, FBN2, PIEZO2, FSTL1, JMJD1C, COL1A2, SGCD, RP11-697H10.1, VCAN, ANOS1, RP11-759F5.1, LAMA4, RP11-163G10.4, COL14A1, MOXD1, FAT4, RP11-1109M24.7, CCND2, MXRA5, COL5A1, RPL31P52, COL3A1, MYO9A,
NDUFA5P11, ZNF207, TTC3, OGN, ZEB2, TMTC2, PHETA2, SESN3, PEG10, AASS, H3P12, MTND6P19, KCTD12, RP11-111H13.1, ADAM7, COL5A2, FRMPD4, PLEKHA5, ABI3BP, RP11-216N21.2, PTPRD, ZNF682, CDH11, MYO16, PCDH18,
GAB1, ADGRL2, MAGED2, GPC3, ANKRD50, NFIA, RP11-648L3.1, UBBP1, KMT2A, FREM2, SMCO1, TTC33, CTLA4, GULP1, TBC1D29P, ACVRL1, ZFHX4, GPC4, FLRT2, QPRT, MTRNR2L11, RABGAP1, ALG6, BET1, COL1A1,
ZNF521, SHLD2P2, ROBO1, ANGPTL2, FAM43B, ZNF264, MBD5, FOS, PRRC1, ACADSB, TMEM26, NID1, SETBP1, IL17RD, CAPN6, AC016577.1, GLI3, PPP1R9A, SPARC, NFIB, ZNF559-ZNF177, MMP16, SYNE1, PDS5B, N4BP2L2,
GFRA1, SYCP2, SCAF8, FAT3, AKAP12, RAMACL, POTEE, MED13, RO60, RP11-927P21.5, TCF21, AP3S2, MSH3, VPS13B, ARRDC3, SAMM50P1, MGAT4EP, GRM7, MEGF9, WHAMMP2, PDGFRA, LRP6, MLH3, FNDC3A, SCAF11,
ATAD2B, SCN7A, ATRX, SHISA3, FNDC3B, PLEKHA4, COL6A3, TSPYL2, C22orf31, KLHL29, PCDH7, FKBP14, UBQLN3, LOX, JUND, TTYH2, PHF23, LIFR, CTB-78O21.1, DDX17, PTCH2, TIA1, LUM, GUCY1B1, FAXDC2,
TAS2R20, STARD9, RHOBTB3, LAMB1, DLK1, CDC42BPA, LMO4, SLC2A5, TAS2R31, ZNF37BP, ANXA6, GPBP1, TEX47, SEPTIN11, SFMBT1, C17orf67, LRRN4CL, ROR1, COL16A1, BAZ2B, ADD3, SLITRK6, ARSK, METTL25, OLFML3,
RAB11FIP2, TREML4, SVEP1, JCAD, COMMD6, ARHGAP28, BLTP1, POLR1D, AEBP2, HINT1P2, ANGPTL6, MTRNR2L12, MKLN1, PXYLP1, TRA2B, RIMBP3C, RP11-566K19.12, RP11-136F16.2, RPL23AP33, CTD-2566J3.2, AP000866.1, FILIP1, ZNRD2, SERP1, GLG1,
ELOCP33, SLITRK5, ANKRD10, ZNF780A, THBS2, ENPP7P10, ARHGAP6, NEK1, ZNF280D, KMT2C, RPL12P35, ROR2, AQP11, RBPJ, RPS15A, FREM1, AC068044.1, RP11-144O23.8, RP11-575G13.2, CPHL1P, RP11-757C15.4, MEST, ARL5A, CYP27C1, STAG1,
ZBTB10, PGGT1B, CALU, NDST3, UGGT2, CHD1, HYDIN2, MVB12A, KLF12, COLGALT2, GAS1, TAS2R3, ZNF91, GFPT1, SLC5A2, RPS2P48, RPS9, NLGN1, MPDZ, PRDM5, ELN, PRR5-ARHGAP8, DCHS1, FAM216B, GARRE1,
BMPR2, C1orf122, SMAD2, AKAP7, PLOD2, DSEL, ROCK2, TMEM39A, COLEC12, NCOA1, EIF3E, TCF4, VIM, RPL7P6, RC3H1, ARID2, KDELR2, RPL8P2, EIF3F, TGFBR3, ZNF214, ARMCX3, RP4-796I17.5, OR2A9P, ACOX3,
FBLN1, PTP4A1P3, KLF4, HNRNPA1P29, CMTR2, MEIS1, TPH2, ZNF721, PYCR1, FILIP1L, GTF2IRD2B, LRRC17, CDH7, ADGRL3, NEO1, RP11-301M17.2, NRK, GAR1, RP1-290F12.3, TPM4P1, FAM135B, LDB2, ATF2, BOD1L1, UBA5
